Organism: Homo sapiens
Source: TFLink, small-scale evidence

Targets (1):
- CREB1 (cAMP responsive element binding protein 1): inferred by curator [ORegAnno]; PMID 25752607, 26578589

Transcription factor: FGF23 (fibroblast growth factor 23)
